Curated Gene Ontology annotations of one organism
Evidence codes: IDA direct assay

nitric-oxide synthase regulator activity (molecular function, GO:0030235)
- P84270 (Dahlein-5.4): enables, IDA PMID:11555873
- P84268 (Dahlein-5.2): enables, IDA PMID:11555873
- P84267 (Dahlein-5.1): enables, IDA PMID:11555873
- P84272 (Dahlein-5.6): enables, IDA PMID:11555873
- P84269 (Dahlein-5.3): enables, IDA PMID:11555873
- P84271 (Dahlein-5.5): enables, IDA PMID:11555873

extracellular region (cellular component, GO:0005576)
- P84264 (Dahlein-4.1): located in, IDA PMID:11555873
- P84270: located in, IDA PMID:11555873
- P84268: located in, IDA PMID:11555873
- P84266 (Dahlein-4.3): located in, IDA PMID:11555873
- P84267: located in, IDA PMID:11555873
- P84265 (Dahlein-4.2): located in, IDA PMID:11555873
- P84273 (Dahlein-1.1): located in, IDA PMID:11555873
- P84272: located in, IDA PMID:11555873
- P84269: located in, IDA PMID:11555873
- P84271: located in, IDA PMID:11555873
- P84263 (Dahlein-1.2): located in, IDA PMID:11555873

defense response to Gram-positive bacterium (biological process, GO:0050830)
- P84273: involved in, IDA PMID:11555873
- P84263: involved in, IDA PMID:11555873

negative regulation of nitric-oxide synthase activity (biological process, GO:0051001)
- P84270: involved in, IDA PMID:11555873
- P84268: involved in, IDA PMID:11555873
- P84267: involved in, IDA PMID:11555873
- P84272: involved in, IDA PMID:11555873
- P84269: involved in, IDA PMID:11555873
- P84271: involved in, IDA PMID:11555873

Organism: Megatestis dahlii
